basement membrane organization (GO:0071711)
Drosophila melanogaster, FlyEnrichr library GO Biological Process 2018

Set type: genes annotated to a Gene Ontology biological process

Genes (15):
Crag hep LanB1 LanB2 Mmp1 Mmp2 Mp Pi4KIIIalpha Pis Pten Sec23 Sec24CD sktl SPARC Timp
